# FBN2

Organism: Homo sapiens
Source: Harmonizome dataset Pathway Commons Protein-Protein Interactions
Set type: interacting protein
Association: protein-protein associations from low-throughput or high-throughput protein-protein interaction data
Measurement: association by data aggregation

fibrillin 2. The protein encoded by this gene is a component of connective tissue microfibrils and may be involved in elastic fiber assembly. Mutations in this gene cause congenital contractural arachnodactyly. [provided by RefSeq, Jul 2008] (NCBI Entrez Gene Database, 2201)

Genes (88):
VDAC2, MLLT1, COX6C, GNAZ, AHCYL1, HTT, GNB2, VDAC1, COX5A, SMAD2, FBXO3, DPYSL2, CYC1, GPM6A, SLC6A1, CNTN1, SYT2, USP11, CNP, CD59, ADAMTSL5, ALDOC, NDUFS5, AFF4, EPB41L3,
SEPTIN7, NDUFS3, DIRAS2, NDUFS1, MATN2, PPM1G, SRRM2, STXBP1, SYP, UBE2O, NTM, LANCL1, COX6B1, LTBP1, NDUFB10, FURIN, NEGR1, CDK9, OPCML, NDUFV1, SNAP25, COX5B, CLTC, STX1A, ELN,
TSLIG3A, THY1, NDUFB9, GNB1, PRNP, GNAO1, ZNF579, FBN1, NPTN, UQCRC2, YWHAG, BASP1, ZFP91, CA4, SLC25A12, FBXO6, DCAF16, GFAP, PLP1, STX1B, VDAC3, COX6A1, TPP1, NDUFA9, NDUFA13,
SIRT1, SIRPA, HNRNPH3, PTEN, MFAP5, MFAP2, UBC, ZNF8, CCNT1, AHCYL2, UQCRH, RAC1, UQCRC1

Link: http://www.ncbi.nlm.nih.gov/gene/2201
